Organism: Aspergillus nidulans FGSC A4
Source: Gene Ontology annotations
Aspect: biological process
Evidence codes: IBA biological aspect of ancestor; IEA electronic annotation

Genes annotated directly (2):
- ANIA_06142 (nuclear cap-binding protein subunit CBC2): involved in, IEA
- ANIA_00809 (DNA-directed RNA polymerase II core subunit RPO21): involved in, IBA

GO term: mRNA transcription by RNA polymerase II
The cellular synthesis of messenger RNA (mRNA) from a DNA template by RNA polymerase II, originating at an RNA polymerase II promoter.
Identifier: GO:0042789
Synonyms: mRNA transcription from Pol II promoter; mRNA transcription from RNA polymerase II promoter
Parent terms: is a transcription by RNA polymerase II; is a mRNA transcription
